# LRRK2-DT

Organism: Homo sapiens
Source: Enrichr library lncHUB lncRNA Co-Expression
Set type: genes whose expression correlates most with the named gene across public RNA-seq samples
Resource: https://amp.pharm.mssm.edu/lnchub/

Genes (100):
- ADCY9 (adenylate cyclase 9)
- AFF1 (ALF transcription elongation factor 1)
- AK1 (adenylate kinase 1)
- APLP2 (amyloid beta precursor like protein 2)
- ATP13A4 (ATPase 13A4)
- BBS12 (Bardet-Biedl syndrome 12)
- BDH2 (3-hydroxybutyrate dehydrogenase 2)
- C16orf89 (chromosome 16 open reading frame 89)
- CC2D2B (coiled-coil and C2 domain containing 2B)
- CCDC148 (coiled-coil domain containing 148)
- CDKL2 (cyclin dependent kinase like 2)
- CHRNB1 (cholinergic receptor nicotinic beta 1 subunit)
- COL4A3 (collagen type IV alpha 3 chain)
- CPVL (carboxypeptidase vitellogenic like)
- CTSB (cathepsin B)
- CTSC (cathepsin C)
- CYS1 (cystin 1)
- DAPK2 (death associated protein kinase 2)
- DRC11 (dynein regulatory complex subunit 11)
- DUOX1 (dual oxidase 1)
- DUOXA1 (dual oxidase maturation factor 1)
- DYNC2LI1 (dynein cytoplasmic 2 light intermediate chain 1)
- ENTPD1 (ectonucleoside triphosphate diphosphohydrolase 1)
- EPOR (erythropoietin receptor)
- ESAM (endothelial cell adhesion molecule)
- ESYT3 (extended synaptotagmin 3)
- FLRT3 (fibronectin leucine rich transmembrane protein 3)
- FRMD3 (FERM domain containing 3)
- FRMD4B (FERM domain containing 4B)
- FZD1 (frizzled class receptor 1)
- GALNT11 (polypeptide N-acetylgalactosaminyltransferase 11)
- GGT2P (gamma-glutamyltransferase 2, pseudogene)
- GINM1 (glycosylated integral membrane protein 1)
- GOLGA8A (golgin A8 family member A)
- GOLGA8B (golgin A8 family member B)
- HHEX (hematopoietically expressed homeobox)
- HNF1B (HNF1 homeobox B)
- IQUB (IQ motif and ubiquitin domain containing)
- ISCU (iron-sulfur cluster assembly enzyme)
- ITM2B (integral membrane protein 2B)
- KCNJ15 (potassium inwardly rectifying channel subfamily J member 15)
- KCNJ16 (potassium inwardly rectifying channel subfamily J member 16)
- LCN12 (lipocalin 12)
- LMBRD1 (LMBR1 domain containing 1)
- LMO3 (LIM domain only 3)
- LRRK2 (leucine rich repeat kinase 2)
- MAPKAPK3 (MAPK activated protein kinase 3)
- MBIP (MAP3K12 binding inhibitory protein 1)
- MIEF2 (mitochondrial elongation factor 2)
- MUC15 (mucin 15, cell surface associated)
- NKX2-1 (NK2 homeobox 1)
- NOD1 (nucleotide binding oligomerization domain containing 1)
- NPC2 (NPC intracellular cholesterol transporter 2)
- NPNT (nephronectin)
- PAPLN (papilin, proteoglycan like sulfated glycoprotein)
- PAX8 (paired box 8)
- PBX3 (PBX homeobox 3)
- PBXIP1 (PBX homeobox interacting protein 1)
- PDE8B (phosphodiesterase 8B)
- PLPP3 (phospholipid phosphatase 3)
- PPP1R21 (protein phosphatase 1 regulatory subunit 21)
- PTCHD4 (patched domain containing 4)
- PTPRM (protein tyrosine phosphatase receptor type M)
- RAPGEF3 (Rap guanine nucleotide exchange factor 3)
- RBMS2 (RNA binding motif single stranded interacting protein 2)
- RBPMS (RNA binding protein, mRNA processing factor)
- RGL3 (ral guanine nucleotide dissociation stimulator like 3)
- RNF146 (ring finger protein 146)
- RTL4 (retrotransposon Gag like 4)
- SDC4 (syndecan 4)
- SERGEF (secretion regulating guanine nucleotide exchange factor)
- SFTA3 (surfactant associated 3)
- SHE (Src homology 2 domain containing E)
- SHROOM4 (shroom family member 4)
- SIAE (sialic acid acetylesterase)
- SLC17A5 (solute carrier family 17 member 5)
- SLCO4C1 (solute carrier organic anion transporter family member 4C1)
- SNX1 (sorting nexin 1)
- SNX25 (sorting nexin 25)
- SNX5 (sorting nexin 5)
- SPRING1 (SREBF pathway regulator in golgi 1)
- SPTLC3 (serine palmitoyltransferase long chain base subunit 3)
- ST3GAL5 (ST3 beta-galactoside alpha-2,3-sialyltransferase 5)
- ST6GAL2 (ST6 beta-galactoside alpha-2,6-sialyltransferase 2)
- TCTN3 (tectonic family member 3)
- TENM1 (teneurin transmembrane protein 1)
- TG (thyroglobulin)
- TMEM215 (transmembrane protein 215)
- TMEM243 (transmembrane protein 243)
- TNFRSF10C (TNF receptor superfamily member 10c)
- TNFRSF12A (TNF receptor superfamily member 12A)
- TNFSF12-TNFSF13 (TNFSF12-TNFSF13 readthrough)
- TNFSF13 (TNF superfamily member 13)
- TPCN1 (two pore segment channel 1)
- TPK1 (thiamin pyrophosphokinase 1)
- TPMT (thiopurine S-methyltransferase)
- TSHR (thyroid stimulating hormone receptor)
- VSTM4 (V-set and transmembrane domain containing 4)
- ZBTB4 (zinc finger and BTB domain containing 4)
- ZNF19 (zinc finger protein 19)
